GO term: negative regulation of telomere maintenance
Species: Macaca mulatta
Database: Gene Ontology annotations
Description: Any process that stops, prevents, or reduces the frequency, rate or extent of a process that affects and monitors the activity of telomeric proteins and the length of telomeric DNA.
Identifier: GO:0032205
Synonyms: down regulation of telomere maintenance; down-regulation of telomere maintenance; downregulation of telomere maintenance
Parent terms: is a regulation of telomere maintenance; is a negative regulation of DNA metabolic process; is a negative regulation of chromosome organization
Regulates: negatively regulates telomere maintenance
Child terms with annotated genes: negative regulation of telomere maintenance via recombination (1); negative regulation of telomere capping (8); negative regulation of telomere maintenance via telomere lengthening (21); negative regulation of telomere maintenance in response to DNA damage (4); negative regulation of telomeric loop disassembly (2)
Aspect: biological process
Evidence codes: IEA electronic annotation

Genes annotated directly: involved in, IEA (4):
ERCC1 ERCC4 TERF2 TERF2IP

Further genes annotated to more specific terms (25):
- RTEL1 (regulator of telomere elongation helicase 1)
- ATM (ATM serine/threonine kinase)
- NAT10 (N-acetyltransferase 10)
- EXOSC10 (exosome component 10)
- TINF2 (TERF1 interacting nuclear factor 2)
- CDK3 (cyclin dependent kinase 3)
- HNRNPA1 (heterogeneous nuclear ribonucleoprotein A1)
- SOX7 (SRY-box transcription factor 7)
- TP53 (tumor protein p53)
- TERF1 (telomeric repeat binding factor 1)
- NBN (nibrin)
- RAD50 (RAD50 double strand break repair protein)
- STN1 (STN1 subunit of CST complex)
- XRCC1 (X-ray repair cross complementing 1)
- TNKS2 (tankyrase 2)
- SLX4 (SLX4 structure-specific endonuclease subunit)
- POT1 (protection of telomeres 1)
- ACD (ACD shelterin complex subunit and telomerase recruitment factor)
- PIF1 (PIF1 5'-to-3' DNA helicase)
- HNRNPU (heterogeneous nuclear ribonucleoprotein U)
- GNL3L (G protein nucleolar 3 like)
- CTC1 (CST telomere replication complex component 1)
- TNKS (tankyrase)
- SMG6 (SMG6 nonsense mediated mRNA decay factor)
- DCP2 (decapping mRNA 2)
